Disease: spastic ataxia 4
Species: Rattus norvegicus
Database: Alliance of Genome Resources disease annotations
Description: A spastic ataxia that is characterized by cerebellar ataxia, spasticity, dysarthria and optic atrophy, has material basis in homozygous mutation in the MTPAP gene on chromosome 10p11.
Identifier: DOID:0050943
Synonyms: MTPAP-RELATED CONDITION; spastic ataxia 4, autosomal recessive; SPAX4
Parent terms: is a autosomal recessive disease; is a spastic ataxia
Evidence codes: IEA electronic annotation

Associated genes (1):
- Mtpap (mitochondrial poly(A) polymerase): implicated via orthology, IEA based on MTPAP (Hsa)
